# TG(20:1(11Z)/15:0/20:3n6)

Organism: Homo sapiens
Source: Harmonizome dataset HMDB Metabolites of Enzymes
Set type: metabolite
Association: protein-metabolite associations by manual literature curation
Measurement: association by literature curation

Genes (34):
- APOA1 (apolipoprotein A1)
- APOA4 (apolipoprotein A4)
- APOA5 (apolipoprotein A5)
- APOB (apolipoprotein B)
- APOC3 (apolipoprotein C3)
- APOE (apolipoprotein E)
- CD36 (CD36 molecule (CD36 blood group))
- CEL (carboxyl ester lipase)
- CES1 (carboxylesterase 1)
- CETP (cholesteryl ester transfer protein)
- CPT1A (carnitine palmitoyltransferase 1A)
- CPT1B (carnitine palmitoyltransferase 1B)
- CPT2 (carnitine palmitoyltransferase 2)
- DGAT1 (diacylglycerol O-acyltransferase 1)
- DGAT2 (diacylglycerol O-acyltransferase 2)
- LIPA (lipase A, lysosomal acid type)
- LIPC (lipase C, hepatic type)
- LIPE (lipase E, hormone sensitive type)
- LIPF (lipase F, gastric type)
- LIPG (lipase G, endothelial type)
- LPL (lipoprotein lipase)
- MGLL (monoglyceride lipase)
- MOGAT1 (monoacylglycerol O-acyltransferase 1)
- MOGAT2 (monoacylglycerol O-acyltransferase 2)
- MOGAT3 (monoacylglycerol O-acyltransferase 3)
- MTTP (microsomal triglyceride transfer protein)
- P4HB (prolyl 4-hydroxylase subunit beta)
- PLB1 (phospholipase B1)
- PNLIP (pancreatic lipase)
- PNLIPRP1 (pancreatic lipase related protein 1)
- PNLIPRP2 (pancreatic lipase related protein 2 (gene/pseudogene))
- PNPLA3 (patatin like domain 3, 1-acylglycerol-3-phosphate O-acyltransferase)
- PNPLA4 (patatin like domain 4, phospholipase and triacylglycerol lipase)
- SLC27A1 (solute carrier family 27 member 1)

Link: http://www.hmdb.ca/metabolites/HMDB50326
